Organism: Rattus norvegicus
Source: Gene Ontology annotations
Aspect: molecular function
Evidence codes: IEA electronic annotation; ISO sequence orthology; ISS sequence or structural similarity

Genes annotated directly (1):
- Hmga2 (high mobility group AT-hook 2): enables, ISS; IEA; ISO

GO term: MH1 domain binding
Binding to a MH1 (MAD homology 1) protein domain. The MH1 domain is found at the amino terminus of MAD related proteins such as Smads and can mediate DNA binding in some proteins. Smads also use the MH1 domain to interact with some transcription factors.
Identifier: GO:0035501
Synonyms: MAD homology 1 domain binding
Parent terms: is a protein domain specific binding
